Organism: Canis lupus familiaris
Source: Gene Ontology annotations
Aspect: biological process
Evidence codes: IEA electronic annotation

Genes annotated directly (1):
- SLC9A1 (solute carrier family 9 member A1): involved in, IEA

GO term: regulation of the force of heart contraction by cardiac conduction
A cardiac conduction process that modulates the extent of heart contraction, changing the force with which blood is propelled.
Identifier: GO:0086092
Parent terms: is a regulation of the force of heart contraction; is a cardiac conduction
